Organism: Homo sapiens
Source: miEAA, miRTarBase mature

microRNAs (3):
- hsa-let-7b-5p
- hsa-miR-186-5p
- hsa-miR-335-5p

microRNA set: ANKZF1
